Organism: Homo sapiens
Source: Harmonizome dataset DGIdb Drug Targets 2026
Set type: drug
Association: protein-drug associations by data aggregation and curation
Measurement: association by data aggregation

Genes (11):
ABCC2, CYB5R3, ABCC3, ABCC4, HLA-A, G6PD, CYP2C9, CYP2C19, CYP1A2, CYP2D6, CYP3A4

Gene set: CEFTRIAXONE
A cephalosporin compound having 2-(2-amino-1,3-thiazol-4-yl)-2-(methoxyimino)acetylamino and [(2-methyl-5,6-dioxo-1,2,5,6-tetrahydro-1,2,4-triazin-3-yl)sulfanyl]methyl side-groups. (Chemical Entities of Biological Interest Ontology, CHEBI_29007)
Link: https://dgidb.org/results?searchType=drug&searchTerms=CEFTRIAXONE
